Organism: Vibrio natriegens ATCC 14048
Source: iModulonDB, dataset precise104
Method: independent component analysis of an RNA expression compendium
Expression variance explained: 0.36%

Member genes:
- treC (PN96_RS10100): alpha,alpha-phosphotrehalase [Carbohydrate transport and metabolism]
- treB (PN96_RS10105): PTS trehalose transporter subunit IIBC [Carbohydrate transport and metabolism]
- PN96_RS15880: hypothetical protein [Cell wall/membrane/envelope biogenesis]

iModulon: TreR iModulon
Regulator: TreR
Category: Uncharacterized
Overlap with the known regulon: precision 67%, recall 100%
